# alfacalcidol

Organism: Homo sapiens
Source: Harmonizome dataset CTD Gene-Chemical Interactions
Set type: chemical
Association: gene-chemical associations by manual literature curation
Measurement: association by literature curation

Genes (14):
- ABCC4 (ATP binding cassette subfamily C member 4 (PEL blood group))
- ALB (albumin)
- CD14 (CD14 molecule)
- CYP24A1 (cytochrome P450 family 24 subfamily A member 1)
- CYP3A4 (cytochrome P450 family 3 subfamily A member 4)
- MED1 (mediator complex subunit 1)
- NCOA1 (nuclear receptor coactivator 1)
- PTH (parathyroid hormone)
- RXRA (retinoid X receptor alpha)
- TGFB1 (transforming growth factor beta 1)
- TLR2 (toll like receptor 2)
- TNFRSF1B (TNF receptor superfamily member 1B)
- TSHB (thyroid stimulating hormone subunit beta)
- VDR (vitamin D receptor)

Link: http://ctdbase.org/detail.go?type=chem&acc=C008088
